GO term: amphisome
Species: Caenorhabditis elegans
Database: Gene Ontology annotations
Description: Intermediate organelles formed during macroautophagy through the fusion between autophagosomes and endosomes.
Identifier: GO:0044753
Parent terms: is a autophagosome
Aspect: cellular component
Evidence codes: IBA biological aspect of ancestor

Genes annotated directly: is active in, IBA (6):
sqst-3, sqst-4, sqst-5, sqst-1, sqst-2, gldi-4
